YKG-1
Homo sapiens, Harmonizome dataset Sanger Dependency Map Cancer Cell Line Proteomics

cell line derived from Glioblastoma Tumour (Cell Model Passports, SIDM00315)

Link: https://cellmodelpassports.sanger.ac.uk/passports/SIDM00315
Set type: cell line
Association: gene-cell line associations by differential expression of genes across cell lines
Measurement: protein expression by mass spectrometry

Higher abundance (95):
SLC25A20, VPS37C, DDA1, FXR2, PPP1R9B, TK2, SERPINB1, KMT2D, MYO9B, CERS2, LMNB2, LOC100131795, NUDT16, WDR27, DNAJC16, CDK18, XPO5, COX11, CRTAP, P3H4, TNC, SNRNP27, HBB, LRP8, SPESP1,
PRRC1, EXOC2, DZIP3, KRT23, ATP1A3, PPP1R21, SEC61B, CWF19L2, GOLGA4, URI1, RAB31, B4GALT5, SUN1, YIPF4, GNB2, MEN1, MIB1, EPHA2, C15orf62, DCBLD1, FRYL, PLOD3, AP2B1, PRC1, DLGAP5,
ACTR10, CDK13, TATDN1, P3H1, THSD7A, KIF14, GNAT2, TGOLN2, TPX2, GNA11, ZNF566, COL6A1, FKBP9, KLC4, NUBP2, NKIRAS2, GRB10, HIP1, CCPG1, HPCAL1, MGAT5, GNAI1, STEAP3, COL6A3, JAGN1,
ANLN, PRAF2, MEF2B, CARS2, SLC25A6, SLC12A9, EVA1A, NAA25, CHCHD4, PON2, SLC4A7, TGM3, EMC10, TUBAL3, IFT20, STAG1, GPR35, TAS2R13, ECE1, TMEM97

Lower abundance (95):
ACP6, AKR1E2, ANAPC7, ARFIP2, ASPM, ATP11A, BCAS2, BCL9, BRD3, C8orf82, CAV2, CDK6, CHMP4A, CHTF8, CIP2A, CLNS1A, CNTN1, COMMD2, COX16, CWF19L1, DNAH6, DTX3L, EED, EIF2B4, ESRRA,
FERMT3, GAK, GATB, GCC2, GDI2, GSDMD, GSTM3, GTF2E1, HK2, HRCT1, LOC105369582, LOC105375484, MAPKAPK2, MAZ, MDP1, MED26, MNAT1, MVD, NELFA, NIT1, NRCAM, NTF3, NUP210, ORC3, OSBPL5,
OTUD7B, PAAF1, PDLIM2, PLCG1, POLA2, PPP2CB, PRCC, PRPSAP1, PSMC3IP, RAB2B, RABGGTA, RABGGTB, RBM5, RBPJ, RNF113A, RNF7, RPIA, RWDD1, SACK1H, SCOC, SCYL1, SERF2, SFT2D3, SH2D4A, SIX1,
SNX22, SRCAP, STAM, TAOK3, TBC1D2, TELO2, TRAPPC4, TTN, TYSND1, UBA5, UBA7, UBE2V2, UBXN1, UTP6, XPNPEP1, XPO4, YJU2, ZMYM2, ZMYM3, ZNF22
